# Fibroadenoma

Organism: Rattus norvegicus
Source: Rat Genome Database disease ontology annotations
Evidence codes: ISO sequence orthology

An adenoma containing fibrous tissue. It should be differentiated from ADENOFIBROMA which is a tumor composed of connective tissue (fibroma) containing glandular (adeno-) structures. (From Dorland, 27th ed)

Genes annotated directly (5):
- Med12 (mediator complex subunit 12): ISO from CTD PMID:25038752
- Wnt4 (Wnt family member 4): ISO PMID:8168088
- Fosl1 (FOS like 1, AP-1 transcription factor subunit): ISO PMID:17254320
- Rara (retinoic acid receptor, alpha): ISO from CTD PMID:26437033
- Wnt2 (Wnt family member 2): ISO PMID:8168088

Further genes annotated to more specific terms (2):
Prlr, Wnt7b

Identifier: DOID:9006947
Synonyms: fibroadenomas
Parent terms: is a adenoma; is a Fibroepithelial Neoplasms
Child terms with annotated genes: breast fibroadenoma (2)
